Positive Regulation of Cardiac Muscle Hypertrophy (GO:0010613)
Homo sapiens, Enrichr library GO Biological Process 2026

Set type: genes annotated to a Gene Ontology biological process
Resource: http://www.geneontology.org/

Genes (22):
- AGT (angiotensinogen)
- EDN1 (endothelin 1)
- TRPC3 (transient receptor potential cation channel subfamily C member 3)
- PDE9A (phosphodiesterase 9A)
- ADRA1B (adrenoceptor alpha 1B)
- IL6ST (interleukin 6 cytokine family signal transducer)
- HAND2 (heart and neural crest derivatives expressed 2)
- MEF2A (myocyte enhancer factor 2A)
- ADRA1A (adrenoceptor alpha 1A)
- CAMK2D (calcium/calmodulin dependent protein kinase II delta)
- MTPN (myotrophin)
- ROCK2 (Rho associated coiled-coil containing protein kinase 2)
- SLC9A1 (solute carrier family 9 member A1)
- AKAP6 (A-kinase anchoring protein 6)
- ARRB2 (arrestin beta 2)
- PARP1 (poly(ADP-ribose) polymerase 1)
- ROCK1 (Rho associated coiled-coil containing protein kinase 1)
- PRKCA (protein kinase C alpha)
- NR4A3 (nuclear receptor subfamily 4 group A member 3)
- APLNR (apelin receptor)
- BMP10 (bone morphogenetic protein 10)
- IGF1 (insulin like growth factor 1)
